Lateral Sclerosis
Homo sapiens, DisGeNET, all sources

UMLS: C0154682
Class: Disease or Syndrome

Score 0.3 or more (5):
SOD1, SPG7, VIM, PNPLA6, PRDX3

Score below 0.1, mostly text-mined (14):
- IGFALS (insulin like growth factor binding protein acid labile subunit)
- FIG4 (FIG4 phosphoinositide 5-phosphatase)
- ALS2 (alsin Rho guanine nucleotide exchange factor ALS2)
- C9orf72 (C9orf72-SMCR8 complex subunit)
- ANG (angiogenin)
- CTSC (cathepsin C)
- CSF2 (colony stimulating factor 2)
- FUS (FUS DNA/RNA binding protein)
- LAMC2 (laminin subunit gamma 2)
- SPAST (spastin)
- TRPM2 (transient receptor potential cation channel subfamily M member 2)
- VEGFA (vascular endothelial growth factor A)
- SIGMAR1 (sigma receptor chaperone 1)
- TARDBP (TAR DNA binding protein)
